proton-transporting V-type ATPase, V0 domain
Candida albicans SC5314, Gene Ontology annotations

A protein complex that forms part of a proton-transporting V-type ATPase and mediates proton transport across a membrane. The V0 complex consists of at least four different subunits (a,c,d and e); six or more c subunits form a proton-binding rotor ring.

Identifier: GO:0033179
Parent terms: is a proton-transporting two-sector ATPase complex, proton-transporting domain; part of proton-transporting V-type ATPase complex
Child terms with annotated genes: vacuolar proton-transporting V-type ATPase, V0 domain (2)
Aspect: cellular component
Evidence codes: IEA electronic annotation

Genes annotated directly: part of, IEA (7):
CAALFM_C110750CA, CAALFM_C113280CA, CUP5, STV1, VMA11, VMA6, VPH1
